microRNA set: NONHSAG053057
Species: Homo sapiens
Database: miEAA, NPInter precursor

microRNAs (2):
- hsa-mir-98
- hsa-mir-196a-2
